Organism: Sus scrofa
Source: Gene Ontology annotations
Aspect: molecular function
Evidence codes: IEA electronic annotation

Genes annotated directly: enables, IEA (5):
- ACKR1
- ACKR3
- ACKR4
- CXCR3
- PDPN (podoplanin)

Further genes annotated to more specific terms (23):
- ACKR2
- CCR2
- ACKR5
- CCR8
- CXCR5
- CCR4
- CCR6
- A2M (alpha-2-macroglobulin)
- A0A5G2QVF6
- ITGB1 (integrin subunit beta 1)
- CCR5
- GPR25 (G protein-coupled receptor 25)
- CCR9
- BDKRB2 (bradykinin receptor B2)
- ITGB3 (integrin subunit beta 3)
- LOC100124654
- CX3CR1
- CXCR4
- LOC100515345
- CCR1
- ITGAV (integrin subunit alpha V)
- CCRL2
- CXCR6

GO term: chemokine binding
Binding to a chemokine. Chemokines are a family of small chemotactic cytokines; their name is derived from their ability to induce directed chemotaxis in nearby responsive cells. All chemokines possess a number of conserved cysteine residues involved in intramolecular disulfide bond formation. Some chemokines are considered pro-inflammatory and can be induced during an immune response to recruit cells of the immune system to a site of infection, while others are considered homeostatic and are involved in controlling the migration of cells during normal processes of tissue maintenance or development. Chemokines are found in all vertebrates, some viruses and some bacteria.
Identifier: GO:0019956
Parent terms: is a cytokine binding
Child terms with annotated genes: C-C chemokine binding (22); C-X-C chemokine binding (5); C-X3-C chemokine binding (4)
